GO term: R8 cell-mediated photoreceptor organization
Species: Drosophila melanogaster
Database: Gene Ontology annotations
Description: The regionalization process that coordinates the recruitment and organization of other non-R8 photoreceptors by the R8 photoreceptor.
Identifier: GO:0045470
Synonyms: R8-mediated photoreceptor organisation
Parent terms: is a regionalization; part of compound eye photoreceptor development
Aspect: biological process
Evidence codes: IMP mutant phenotype

Genes annotated directly (2):
- Vps4 (Vacuolar protein sorting 4): involved in, IMP PMID:25790850
- boss (bride of sevenless): involved in, IMP PMID:3167983
